Ajuga reptans: curated Gene Ontology annotations
Source: UniProt-GOA
Evidence codes: IDA direct assay; IEP expression pattern

inositol 3-alpha-galactosyltransferase activity (molecular function, GO:0047216)
- GOLS1 (Galactinol synthase 1): enables, IDA PMID:10758476
- GOLS2 (Galactinol synthase 2): enables, IDA PMID:10758476

carbohydrate storage (biological process, GO:0052576)
- GOLS1: involved in, IDA PMID:10758476

cellular response to cold (biological process, GO:0070417)
- GOLS1: involved in, IEP PMID:10758476
- GOLS2: involved in, IEP PMID:10758476

raffinose family oligosaccharide biosynthetic process (biological process, GO:0010325)
- GOLS1: involved in, IDA PMID:10758476
- GOLS2: involved in, IDA PMID:10758476

raffinose transport (biological process, GO:0015773)
- GOLS2: involved in, IDA PMID:10758476
